# EMSN_231, allen brain

Organism: Homo sapiens
Source: Human Reference Atlas ASCT+B tables
Organ: allen brain
References: Siletti, Kimberly et al. 2022. "Transcriptomic diversity of cell types across the adult human brain." bioRxiv. https://doi.org/10.1101/2022.10.12.511898; https://doi.org/10.1101/2022.10.12.511898

Gene markers (6):
LMNTD1, NPFFR2, PCDH11Y, RXFP1, TLL1, VWC2L

Located in: gray matter of forebrain
